# PD229592

Organism: Homo sapiens
Source: Probes & Drugs

Targets (7):
- LMNA (lamin A/C): biochemical pActivity 4.65
- PKM (pyruvate kinase M1/2): biochemical pActivity 5.95
- FFP: biochemical pActivity 4.7
- HPGD (15-hydroxyprostaglandin dehydrogenase): biochemical pActivity 4.6
- HSD17B10 (hydroxysteroid 17-beta dehydrogenase 10): biochemical pActivity 5.0
- TSHR (thyroid stimulating hormone receptor): biochemical pActivity 5.5
- ALDH1A1 (aldehyde dehydrogenase 1 family member A1): biochemical pActivity 5.0
